Organism: Nakaseomyces glabratus CBS 138
Source: Gene Ontology annotations
Aspect: biological process
Evidence codes: IDA direct assay; IMP mutant phenotype; ISA sequence alignment

Genes annotated directly (7):
- FEN1: acts upstream of or within, IMP PMID:39250486
- GAL11A (GAL11A): acts upstream of or within, IDA PMID:18385733
- PDH1 (putative 2-methylcitrate dehydratase): acts upstream of or within, ISA PMID:9661006
- PDR1 (drug-responsive transcription factor PDR1): acts upstream of or within, IDA PMID:18385733
- SKY1 (serine/threonine protein kinase SKY1): acts upstream of or within, IMP PMID:35601106
- SNQ2 (pleiotropic drug resistance family ABC transporter): acts upstream of or within, ISA PMID:18312269
- VPH2 (Vph2p): acts upstream of or within, IMP PMID:30673768

Further genes annotated to more specific terms (54):
SET3, SET4, FLR1, NTH1, SLT2, ADA3, SET2, ATP22, SLC1, ERG4, RCN1, SGF73, ECM7, HAP1B, SKN7, CAGL0J06226g, ALG8, RTA1, FKS2, IPT1, CNA1, GCN5, HMG1, RSB1, ERG5,
MID1, UPC2A, ALG6, PDR13, ERG6, BRE1, SUR2, ERG3, ADA2, HSC82, ZCF15, LAC1, TPS2, IPI1, ATP3, ERG1, CCH1, LAF1, CNB1, FKS1, FUR1, CST6, LEM3, CDR1, RAD6,
EPA3, SET1, AP1, SET6

GO term: response to xenobiotic stimulus
Any process that results in a change in state or activity of a cell or an organism (in terms of movement, secretion, enzyme production, gene expression, etc.) as a result of a stimulus from a xenobiotic, a compound foreign to the organism exposed to it. It may be synthesized by another organism (like ampicilin) or it can be a synthetic chemical.
Identifier: GO:0009410
Parent terms: is a response to chemical
Child terms with annotated genes: cellular response to xenobiotic stimulus (57)
